Organism: Mus musculus
Source: Mouse Genome Informatics, Mammalian Phenotype annotations of single-gene genotypes

Genes whose perturbation gives this phenotype (1):
- Col6a3 (collagen, type VI, alpha 3): Col6a3<tm2.1Chu>/Col6a3<tm2.1Chu> PMID:24563484; Col6a3<tm2.1Chu>/Col6a3<+> PMID:24563484

Phenotype: abnormal tendon cell morphology
any structural anomaly of any of the elongated fibrocytes in which the cytoplasm is stretched between the collagen fibers of the tendon; tendon cells have a central cell nucleus with a prominent nucleolus, a well-developed rough endoplasmic reticulum, and are responsible for synthesis and turnover of tendon fibers and ground substance
Identifier: MP:0030803
Synonyms: abnormal muscle attachment cell morphology
Parent terms: is a abnormal tendon morphology
